# GO0060485 mesenchyme development

Organism: Mus musculus
Source: miEAA, miRWalk GO mature

microRNAs (10):
- mmu-miR-9-5p
- mmu-miR-181a-5p
- mmu-miR-324-3p
- mmu-miR-758-3p
- mmu-miR-7b-5p
- mmu-miR-541-5p
- mmu-let-7b-5p
- mmu-miR-363-3p
- mmu-miR-1a-3p
- mmu-miR-200a-3p
